# adenylate cyclase activity

Organism: Drosophila melanogaster
Source: Gene Ontology annotations
Aspect: molecular function
Evidence codes: EXP inferred from experiment; IBA biological aspect of ancestor; IDA direct assay; IEA electronic annotation; ISM sequence model; ISS sequence or structural similarity

Catalysis of the reaction: ATP = 3',5'-cyclic AMP + diphosphate.

Genes annotated directly (13):
- CG32301 (uncharacterized protein): enables, IEA; IBA
- Ac3 (Adenylate cyclase 3): enables, IDA PMID:10656970; IEA; IBA
- ACXE (Adenylyl cyclase X E): enables, IEA; ISS; IBA; ISM PMID:11180822
- CG32305 (uncharacterized protein): enables, IEA; IBA
- CG43373 (uncharacterized protein): enables, IEA; IBA
- Ac76E (Adenylyl cyclase 76E): enables, IDA PMID:19651894; IEA; ISS; IBA
- ACXA (Adenylyl cyclase X A): enables, IEA; IBA; ISM PMID:11180822
- ACXD (Adenylyl cyclase X D): enables, IEA; IBA; ISM PMID:11180822
- ACXC (Adenylyl cyclase X C): enables, IEA; IBA; ISM PMID:11180822
- ACXB (Adenylyl cyclase X B): enables, IEA; IBA; ISM PMID:11180822
- rut (rutabaga): enables, EXP PMID:1739965; IEA; IBA
- Ac78C (Adenylyl cyclase 78C): enables, IDA PMID:10603085; IEA; IBA
- Ac13E (Adenylyl cyclase 13E): enables, IDA PMID:9287125; IEA; IBA

Identifier: GO:0004016
Synonyms: adenylyl cyclase activity
Parent terms: is a cyclase activity; is a phosphorus-oxygen lyase activity
Child terms with annotated genes: calcium- and calmodulin-responsive adenylate cyclase activity (1)
